Gene list: Gemcitabine
Species: Homo sapiens
Database: Enrichr library MAGMA Drugs and Diseases
Set type: genes mapped to variants associated with a trait
Resource: https://github.com/nybell/drugsets/tree/main/DATA/GENESETS

Genes (79):
- NT5C1A (5'-nucleotidase, cytosolic IA)
- PTEN (phosphatase and tensin homolog)
- IDH1 (isocitrate dehydrogenase (NADP(+)) 1)
- ABCG2 (ATP binding cassette subfamily G member 2 (JR blood group))
- CDA (cytidine deaminase)
- FKBP5 (FKBP prolyl isomerase 5)
- ALG10 (ALG10 alpha-1,2-glucosyltransferase)
- CYP2C8 (cytochrome P450 family 2 subfamily C member 8)
- PSORS1C1 (psoriasis susceptibility 1 candidate 1)
- DCK (deoxycytidine kinase)
- POLR2A (RNA polymerase II subunit A)
- PRRC2A (proline rich coiled-coil 2A)
- TYMS (thymidylate synthetase)
- CHEK1 (checkpoint kinase 1)
- NRG1 (neuregulin 1)
- SERPINC1 (serpin family C member 1)
- GPX5 (glutathione peroxidase 5)
- NRAS (NRAS proto-oncogene, GTPase)
- CIP2A (cellular inhibitor of PP2A)
- SLC29A3 (solute carrier family 29 member 3)
- NT5C2 (5'-nucleotidase, cytosolic II)
- SLC28A3 (solute carrier family 28 member 3)
- PIK3CA (phosphatidylinositol-4,5-bisphosphate 3-kinase catalytic subunit alpha)
- HRAS (HRas proto-oncogene, GTPase)
- MSH5 (mutS homolog 5)
- RAF1 (Raf-1 proto-oncogene, serine/threonine kinase)
- SERPINA5 (serpin family A member 5)
- RRM1 (ribonucleotide reductase catalytic subunit M1)
- RRM2 (ribonucleotide reductase regulatory subunit M2)
- FANCC (FA complementation group C)
- CASP7 (caspase 7)
- TGM2 (transglutaminase 2)
- AKT1 (AKT serine/threonine kinase 1)
- BRCA2 (BRCA2 DNA repair associated)
- FGFR3 (fibroblast growth factor receptor 3)
- CMPK1 (cytidine/uridine monophosphate kinase 1)
- PPCDC (phosphopantothenoylcysteine decarboxylase)
- ERCC2 (ERCC excision repair 2, TFIIH core complex helicase subunit)
- XYLT2 (xylosyltransferase 2)
- SMAD4 (SMAD family member 4)
- TENT4A (terminal nucleotidyltransferase 4A)
- TNF (tumor necrosis factor)
- TP53 (tumor protein p53)
- ATRX (ATRX chromatin remodeler)
- PPP1R18 (protein phosphatase 1 regulatory subunit 18)
- SLC28A2 (solute carrier family 28 member 2)
- NT5C3A (5'-nucleotidase, cytosolic IIIA)
- ERCC1 (ERCC excision repair 1, endonuclease non-catalytic subunit)
- ACSS2 (acyl-CoA synthetase short chain family member 2)
- HLA-C (major histocompatibility complex, class I, C)
- ERBB2 (erb-b2 receptor tyrosine kinase 2)
- XRCC1 (X-ray repair cross complementing 1)
- DAPK1 (death associated protein kinase 1)
- FHL2 (four and a half LIM domains 2)
- DCTD (dCMP deaminase)
- CDSN (corneodesmosin)
- IGF2 (insulin like growth factor 2)
- PPP1R13L (protein phosphatase 1 regulatory subunit 13 like)
- SLC29A1 (solute carrier family 29 member 1 (Augustine blood group))
- KRAS (KRas proto-oncogene, GTPase)
- ATAT1 (alpha tubulin acetyltransferase 1)
- DOCK8 (dedicator of cytokinesis 8)
- POLR1G (RNA polymerase I subunit G)
- SLC29A2 (solute carrier family 29 member 2)
- MUCL3 (mucin like 3)
- SLC28A1 (solute carrier family 28 member 1)
- CDKN2A (cyclin dependent kinase inhibitor 2A)
- RRM2B (ribonucleotide reductase regulatory TP53 inducible subunit M2B)
- ETS2 (ETS proto-oncogene 2, transcription factor)
- EGFR (epidermal growth factor receptor)
- SRC (SRC proto-oncogene, non-receptor tyrosine kinase)
- WEE1 (WEE1 G2 checkpoint kinase)
- NT5C (5', 3'-nucleotidase, cytosolic)
- CBL (Cbl proto-oncogene)
- KDR (kinase insert domain receptor)
- CDC5L (cell division cycle 5 like)
- BRCA1 (BRCA1 DNA repair associated)
- SH2D5 (SH2 domain containing 5)
- ESR2 (estrogen receptor 2)
